# m band

Organism: Homo sapiens
Source: Harmonizome dataset GO Cellular Component Annotations 2015
Set type: cellular component

The midline of aligned thick filaments in a sarcomere; location of specific proteins that link thick filaments. Depending on muscle type the M band consists of different numbers of M lines. (Gene Ontology, GO_0031430)

Genes (18):
ALDOA, ANK1, ANK2, CMYA5, ENO1, FHL2, KLHL41, MYOM1, MYOM2, MYOM3, NBR1, OBSCN, OBSL1, PPP2R5A, S100A1, SMPX, SPTBN1, TRIM63

Link: http://amigo.geneontology.org/amigo/term/GO:0031430
